NFAT protein binding
Gallus gallus, Gene Ontology annotations

Binding to NFAT (nuclear factor of activated T cells) proteins, a family of transcription factors. NFAT proteins have crucial roles in the development and function of the immune system.

Identifier: GO:0051525
Synonyms: NFAT binding; nuclear factor of activated T cell protein binding
Parent terms: is a RNA polymerase II-specific DNA-binding transcription factor binding
Aspect: molecular function
Evidence codes: IEA electronic annotation

Genes annotated directly (1):
- GATA6 (GATA binding protein 6): enables, IEA
